oligosaccharide transport
Escherichia coli K-12, Gene Ontology annotations

The directed movement of oligosaccharides into, out of or within a cell, or between cells, by means of some agent such as a transporter or pore. Oligosaccharides are molecules with between two and (about) 20 monosaccharide residues connected by glycosidic linkages.

Identifier: GO:0015772
Parent terms: is a carbohydrate transport
Child terms with annotated genes: disaccharide transport (17)
Aspect: biological process
Evidence codes: IBA biological aspect of ancestor; IDA direct assay; IEA electronic annotation; IMP mutant phenotype

Genes annotated directly (4):
- ompG (outer membrane porin G): involved in, IEA
- nanC (N-acetylneuraminate outer membrane channel): acts upstream of or within, IMP PMID:15743943 | involved in, IBA
- ompL (putative outer membrane porin L): involved in, IBA
- chiP (chitooligosaccharide outer membrane channel): acts upstream of or within, IMP PMID:22797760; IDA PMID:27226611 | involved in, IBA

Further genes annotated to more specific terms (16):
ascF bglF hcaT lacY lamB malE malF malG malK malX melB setA setB setC treB ycjN
